GSK4027
Homo sapiens, Probes & Drugs

Targets (9):
- BRD1 (bromodomain containing 1): biochemical pActivity 6.96
- BRPF1 (bromodomain and PHD finger containing 1): biochemical pActivity 6.85
- BRD9 (bromodomain containing 9): biochemical pActivity 5.48
- BPTF (bromodomain PHD finger transcription factor): biochemical pActivity 6.89; cellular pActivity 5.8
- KAT2A (lysine acetyltransferase 2A): antagonist; biochemical pActivity 8.85
- BRPF3 (bromodomain and PHD finger containing 3): biochemical pActivity 7.0
- BRD7 (bromodomain containing 7): biochemical pActivity 5.82
- KAT2B (lysine acetyltransferase 2B): antagonist; biochemical pActivity 8.12; cellular pActivity 7.21
- BAZ2B (bromodomain adjacent to zinc finger domain 2B): biochemical pActivity 6.08
